Organism: Candida dubliniensis CD36
Source: Gene Ontology annotations
Aspect: biological process
Evidence codes: IEA electronic annotation

Genes annotated directly (1):
- TFP1 (H(+)-transporting V1 sector ATPase subunit A): acts upstream of or within, IEA

GO term: intracellular arginine homeostasis
A homeostatic process involved in the maintenance of a steady state level of arginine within a cell.
Identifier: GO:0090465
Synonyms: arginine homeostasis; cellular arginine homeostasis
Parent terms: is a intracellular amino acid homeostasis
